# COL1A2-related osteogenesis imperfecta

Organism: Homo sapiens
Source: GenCC gene-disease validity submissions

Genes (1):
- COL1A2 (collagen type I alpha 2 chain): definitive (autosomal dominant, ClinGen) PMID:1301191 PMID:2897363

Identifier: MONDO:0100596
